diacylglycerol-dependent serine/threonine kinase activity
Homo sapiens, Gene Ontology annotations

Catalysis of the reaction: ATP + a protein = ADP + a phosphoprotein. This reaction requires diacylglycerol.

Identifier: GO:0004697
Synonyms: diacylglycerol-activated phospholipid-dependent PKC activity; diacylglycerol-activated phospholipid-dependent protein kinase C activity; PKC activity
Parent terms: is a protein serine/threonine kinase activity
Child terms with annotated genes: calcium,diacylglycerol-dependent serine/threonine kinase activity (6); diacylglycerol-dependent, calcium-independent serine/threonine kinase activity (8)
Aspect: molecular function
Evidence codes: IDA direct assay; IEA electronic annotation; TAS traceable author statement

Genes annotated directly (10):
- DGKQ (diacylglycerol kinase theta): enables, IDA PMID:22732145
- PRKCA (protein kinase C alpha): enables, TAS PMID:3755548; TAS; IEA
- PRKCB (protein kinase C beta): enables, TAS PMID:3755548; TAS; IEA
- PRKCD (protein kinase C delta): enables, TAS; IEA
- PRKCE (protein kinase C epsilon): enables, TAS PMID:1382605; IEA
- PRKCG (protein kinase C gamma): enables, TAS PMID:3755548; IEA
- PRKCH (protein kinase C eta): enables, TAS PMID:1986216; IEA
- PRKCZ (protein kinase C zeta): enables, TAS; IEA
- PRKD1 (protein kinase D1): enables, IDA PMID:12637538; IEA
- PRKD3 (protein kinase D3): enables, TAS PMID:10231560; IEA

Genes annotated directly: enables, IEA (6):
PRKD2, PKN1, PKN2, PKN3, PRKCQ, PRKCI
